GO term: negative regulation of filamentous growth of a population of unicellular organisms in response to heat
Species: Candida albicans SC5314
Database: Gene Ontology annotations
Description: Any process that stops, prevents or reduces the frequency, rate or extent of filamentous growth of a population of unicellular organisms in response to heat.
Identifier: GO:1900432
Synonyms: down regulation of filamentous growth of a population of unicellular organisms in response to heat; down-regulation of filamentous growth of a population of unicellular organisms in response to heat; downregulation of filamentous growth of a population of unicellular organisms in response to heat
Parent terms: is a negative regulation of response to stimulus; is a negative regulation of filamentous growth of a population of unicellular organisms; is a regulation of filamentous growth of a population of unicellular organisms in response to heat
Regulates: negatively regulates filamentous growth of a population of unicellular organisms in response to heat
Aspect: biological process
Evidence codes: IMP mutant phenotype

Genes annotated directly (3):
- HOG1 (mitogen-activated protein kinase): acts upstream of or within, IMP PMID:16467475
- PHO81 (Pho81p): acts upstream of or within, IMP PMID:20965180
- GPR1 (Gpr1p): acts upstream of or within, IMP PMID:22952228
